Organism: Sus scrofa
Source: Gene Ontology annotations
Aspect: biological process
Evidence codes: IEA electronic annotation; ISS sequence or structural similarity

Genes annotated directly (1):
- MEF2C (myocyte enhancer factor 2C): involved in, ISS

Genes annotated directly: involved in, IEA (6):
CCR2, DLL4, EDNRA, NPPC, NPR2, RSPO3

GO term: blood vessel remodeling
The reorganization or renovation of existing blood vessels.
Identifier: GO:0001974
Synonyms: blood vessel remodelling
Parent terms: is a tissue remodeling
